# PMC7299312-pgen.1008601.s013.xlsx-Endo IV UP All treatments-Unnamed 13

Organism: Homo sapiens
Source: Enrichr library Rummagene signatures
Set type: gene sets mined from supplementary tables of open-access papers
Resource: https://rummagene.com/

Labelled up (41):
EMILIN2, NFE2L1, ZNF438, PRKAB2, CEBPD, AP1S2, TMEM64, CEP126, FOSL2, PDPN, PAPPA, YBX3, IGF1R, UBASH3B, ABLIM3, PLD1, MAP3K5, HS3ST3B1, SDC2, ARHGAP42, CHCHD7, DUSP22, C1R, IFNGR1, TWIST1,
SRD5A3, CHPT1, XYLT1, GSR, WT1, PDCD4, DAPK1, RBP1, RAP2A, NIPAL2, DMAC2L, JAM3, MFSD6, DUSP3, IGFBP3, DISP1

Study: PMC7299312
